# UDP-D-xylose:beta-D-glucoside alpha-1,3-D-xylosyltransferase activity

Organism: Rattus norvegicus
Source: Gene Ontology annotations
Aspect: molecular function
Evidence codes: IEA electronic annotation; ISO sequence orthology

Catalyzes the reaction: UDP-alpha-D-xylose + [protein with EGF-like domain]-3-O-(beta-D-glucosyl)-L-serine = UDP + [protein with EGF-like domain]-3-O-(alpha-D-xylosyl-(1->3)-beta-D-glucosyl)-L-serine.

Genes annotated directly (2):
- Gxylt1 (glucoside xylosyltransferase 1): enables, IEA; ISO
- Gxylt2 (glucoside xylosyltransferase 2): enables, IEA

Identifier: GO:0140563
Parent terms: is a UDP-xylosyltransferase activity
